GO term: N-acetyllactosamine synthase activity
Species: Rattus norvegicus
Database: Gene Ontology annotations
Description: Catalysis of the reaction: UDP-galactose + N-acetyl-D-glucosamine = UDP + N-acetyllactosamine.
Identifier: GO:0003945
Synonyms: UDP-galactose:N-acetyl-D-glucosamine 4-beta-D-galactosyltransferase activity
Parent terms: is a UDP-galactosyltransferase activity
Aspect: molecular function
Evidence codes: IEA electronic annotation; ISO sequence orthology; ISS sequence or structural similarity

Genes annotated directly (5):
- B4galt3 (beta-1,4-galactosyltransferase 3): enables, IEA; ISS; ISO
- B4galt4 (beta-1,4-galactosyltransferase 4): enables, IEA; ISS; ISO
- B4galt5 (beta-1,4-galactosyltransferase 5): enables, IEA; ISO
- B4galt1 (beta-1,4-galactosyltransferase 1): enables, IEA; ISS; ISO
- B4galt2 (beta-1,4-galactosyltransferase 2): enables, IEA; ISO
